Organism: Homo sapiens
Source: Harmonizome dataset HMDB Metabolites of Enzymes
Set type: metabolite
Association: protein-metabolite associations by manual literature curation
Measurement: association by literature curation

Genes (34):
APOA1, APOA4, APOA5, APOB, APOC3, APOE, CD36, CEL, CES1, CETP, CPT1A, CPT1B, CPT2, DGAT1, DGAT2, LIPA, LIPC, LIPE, LIPF, LIPG, LPL, MGLL, MOGAT1, MOGAT2, MOGAT3,
MTTP, P4HB, PLB1, PNLIP, PNLIPRP1, PNLIPRP2, PNPLA3, PNPLA4, SLC27A1

Gene list: TG(24:0/20:2n6/24:1(15Z))
Link: http://www.hmdb.ca/metabolites/HMDB47421
